# Endothelial Cell Dysfunction in Arterial Hypertension

Organism: Homo sapiens
Source: Enrichr library Elsevier Pathway Collection
Set type: genes taking part in a curated pathway
Resource: http://www.transgene.ru/disease-pathways/

Genes (32):
PRKCD, FOS, PLCB1, PDPK1, SOS1, HRAS, MAP2K2, GAB1, MAP2K1, GNA11, KRAS, MYC, EGFR, PTGS1, SRC, AKT1, NOS3, GRB2, MAPK1, SHC1, PTGS2, MAPK3, PTGIR, BRAF, JUN,
GNAQ, PIK3R1, PIK3CA, ITPR1, PTK2B, KNG1, BDKRB2
